Organism: Mus musculus
Source: Alliance of Genome Resources disease annotations
Evidence codes: IEA electronic annotation

Associated genes (1):
- Cep135 (centrosomal protein 135): implicated via orthology, IEA based on CEP135 (Hsa)

Disease: primary autosomal recessive microcephaly 8
A primary autosomal recessive microcephaly that has material basis in homozygous or compound heterozygous mutation in the CEP135 gene on chromosome 4q.
Identifier: DOID:0070282
Synonyms: CEP135-RELATED CONDITION; MCPH8
Parent terms: is a autosomal recessive primary microcephaly
